microRNA set: GO0010863 positive regulation of phospholipase c activity
Species: Rattus norvegicus
Database: miEAA, miRWalk GO mature

microRNAs (1):
- rno-miR-214-3p
